# CACNA2D1

Organism: Homo sapiens
Source: Harmonizome dataset Pathway Commons Protein-Protein Interactions
Set type: interacting protein
Association: protein-protein associations from low-throughput or high-throughput protein-protein interaction data
Measurement: association by data aggregation

calcium channel, voltage-dependent, alpha 2/delta subunit 1. The preproprotein encoded by this gene is cleaved into multiple chains that comprise the alpha-2 and delta subunits of the voltage-dependent calcium channel complex. Calcium channels mediate the influx of calcium ions into the cell upon membrane polarization. Mutations in this gene can cause cardiac deficiencies, including Brugada syndrome and short QT syndrome. Alternate splicing results in multiple transcript variants, some of which may lack the delta subunit portion. [provided by RefSeq, Nov 2014] (NCBI Entrez Gene Database, 781)

Genes (3):
NDUFS4 RAB11A STT3B

Link: http://www.ncbi.nlm.nih.gov/gene/781
